mitochondrial small ribosomal subunit
Homo sapiens, Harmonizome dataset COMPARTMENTS Text-mining Protein Localization Evidence Scores

The smaller of the two subunits of a mitochondrial ribosome. (Gene Ontology, GO_0005763)

Set type: cellular component
Association: protein-cellular component associations from automated text-mining of biomedical literature
Measurement: association by text-mining

Genes (10):
- MRPS24 (mitochondrial ribosomal protein S24)
- MTFMT (mitochondrial methionyl-tRNA formyltransferase)
- MTIF3 (mitochondrial translational initiation factor 3)
- MRPS22 (mitochondrial ribosomal protein S22)
- DAP3 (death associated protein 3)
- RPS21 (ribosomal protein S21)
- RPS16 (ribosomal protein S16)
- FAM20C (FAM20C golgi associated secretory pathway kinase)
- PTCD3 (pentatricopeptide repeat domain 3)
- CBS (cystathionine beta-synthase)
